Organism: Mus musculus
Source: Alliance of Genome Resources curated wild-type expression
Aspect: anatomical structure

Genes expressed here (20):
- Pax1 (paired box 1): (TS17, RNA in situ) PMID:15680353; (TS17, RNA in situ) PMID:25902370; 9 more
- Nkx2-6 (NK2 homeobox 6): (TS15, RNA in situ) PMID:22087235
- Hoxa3 (homeobox A3): (TS15, RNA in situ) PMID:12464426; (TS17, RNA in situ) PMID:7635047
- Edn1 (endothelin 1): (TS15, RNA in situ) PMID:9449664
- Foxg1 (forkhead box G1): (TS17, RNA in situ) PMID:22087235
- Cdkn1a (cyclin dependent kinase inhibitor 1A): (TS15, immunohistochemistry) PMID:37345578; (TS18, immunohistochemistry) PMID:37345578; 1 more
- Ptch1 (patched 1): (TS17, RNA in situ) PMID:21349263; (TS19, RNA in situ) PMID:15680353
- Pax9 (paired box 9): (TS15, RNA in situ) PMID:12464426
- Fgf3 (fibroblast growth factor 3): (TS17, RNA in situ) PMID:8631508
- Foxi3 (forkhead box I3): (TS15, RNA in situ) PMID:24650709
- Nkx2-5 (NK2 homeobox 5): (TS15, RNA in situ) PMID:22087235
- Gad1 (glutamate decarboxylase 1): (TS15, RNA in situ) PMID:11178105
- Prrx2 (paired related homeobox 2): (TS15, knock-in reporter) PMID:9729491; (TS19, knock-in reporter) PMID:9729491
- Fgf8 (fibroblast growth factor 8): (TS17, RNA in situ) PMID:15680353; (TS15, RNA in situ) PMID:7583127; 3 more
- Casr (calcium-sensing receptor): (TS17, RNA in situ) PMID:16167084
- Fgf4 (fibroblast growth factor 4): (TS15, RNA in situ) PMID:7684245; (TS16, RNA in situ) PMID:1618140; 1 more
- Tbx1 (T-box 1): (TS15, knock-in reporter) PMID:11971873; (TS17, RNA in situ) PMID:15581866; 3 more
- Fgf15 (fibroblast growth factor 15): (TS16, RNA in situ) PMID:15081372
- Gata3 (GATA binding protein 3): (TS16, RNA in situ) PMID:10631184
- Gcm2 (glial cells missing homolog 2): (TS17, RNA in situ) PMID:19135046; (TS17, RNA in situ) PMID:21349263; 1 more

Further genes annotated to more specific terms (9):
Bmp4, Ccl21a, Ccl21b, Ccl21c, Foxn1, Isl1, Nog, Pth, Sox2

Structure: 3rd branchial pouch endoderm
Identifier: EMAPA:16587
Parent terms: is a branchial pouch endoderm; part of 3rd branchial pouch
Child terms with annotated genes: 3rd branchial pouch dorsal endoderm (9); 3rd branchial pouch ventral endoderm (7)
